Tissue Adhesions
Rattus norvegicus, Rat Genome Database disease ontology annotations

Pathological processes consisting of the union of the opposing surfaces of a wound.

Identifier: DOID:9008113
Synonyms: Surgery-Induced Tissue Adhesion; surgery induced tissue adhesions; Surgical Adhesion; Surgical Adhesions; tissue adhesion
Parent terms: is a Cicatrix
Child terms with annotated genes: Peritoneal Adhesions (4)
Evidence codes: IEP expression pattern; IMP mutant phenotype

Genes annotated directly (3):
- Egr1 (early growth response 1): IEP PMID:14961185
- Cyp19a1 (cytochrome P450, family 19, subfamily a, polypeptide 1): treatment, IMP PMID:23395555
- Ccl5 (C-C motif chemokine ligand 5): IMP PMID:18707039

Further genes annotated to more specific terms (4):
- Serpine1 (serpin family E member 1)
- Ezh2 (enhancer of zeste 2 polycomb repressive complex 2 subunit)
- Sdha (succinate dehydrogenase complex flavoprotein subunit A)
- Il17f (interleukin 17F)
